negative regulation of DNA replication (GO:0008156)
Drosophila melanogaster, FlyEnrichr library GO Biological Process GeneRIF Predicted zscore

Set type: genes predicted for the term from their co-expression with genes already linked to it

Genes (10):
ADD1 Cenp-C CoRest nito Nup153 polybromo rig Rox8 Sas-4 Set8
